membrane protein ectodomain proteolysis
Sus scrofa, Gene Ontology annotations

The proteolytic cleavage of transmembrane proteins and release of their ectodomain (extracellular domain).

Identifier: GO:0006509
Synonyms: ectodomain cleavage
Parent terms: is a membrane protein proteolysis
Child terms with annotated genes: constitutive protein ectodomain proteolysis (1)
Aspect: biological process
Evidence codes: IBA biological aspect of ancestor; IEA electronic annotation; IMP mutant phenotype; ISS sequence or structural similarity

Genes annotated directly (9):
- PSEN1 (presenilin 1): involved in, IBA; IEA
- ADAM9 (ADAM metallopeptidase domain 9): involved in, IBA; IEA
- ADAM19 (ADAM metallopeptidase domain 19): involved in, IBA
- BACE2 (beta-secretase 2): involved in, IBA
- BACE1 (beta-secretase 1): involved in, IBA; IEA
- A0A287AQB5: involved in, IBA
- PSEN2 (presenilin 2): involved in, IEA; IBA
- ADAM10 (ADAM metallopeptidase domain 10): involved in, ISS; IBA; IEA
- ADAM17 (ADAM metallopeptidase domain 17): involved in, IMP PMID:9034191; IBA; IEA; ISS

Genes annotated directly: involved in, IEA (8):
APH1A, PRKCQ, ERAP1, PSENEN, SPPL2A, MYH9, PRTN3, NCSTN
